# Congenital blindness

Organism: Homo sapiens
Source: Human Phenotype Ontology gene annotations

Blindness with onset at birth.

Genes with this phenotype in their diseases (8):
- ATIC (5-aminoimidazole-4-carboxamide ribonucleotide formyltransferase/IMP cyclohydrolase): AICA-ribosiduria (ORPHA:250977, very frequent); AICA-ribosiduria (OMIM:608688, 1/1)
- RD3 (RD3 regulator of GUCY2D): Leber congenital amaurosis 12 (OMIM:610612)
- XRCC4 (X-ray repair cross complementing 4): Microcephalic primordial dwarfism-insulin resistance syndrome (ORPHA:436182, occasional)
- LRP5 (LDL receptor related protein 5): Osteoporosis-pseudoglioma syndrome (ORPHA:2788, frequent); osteoporosis-pseudoglioma syndrome (OMIM:259770, 4/5)
- NSMCE2 (NSE2 SUMO ligase component of SMC5/6 complex): Microcephalic primordial dwarfism-insulin resistance syndrome (ORPHA:436182, occasional)
- CEP290 (centrosomal protein 290): Joubert syndrome 5 (OMIM:610188, 11/19)
- LRAT (lecithin retinol acyltransferase): Leber congenital amaurosis 14 (OMIM:613341)
- SARDH (sarcosine dehydrogenase): Sarcosinemia (ORPHA:3129, occasional)

Identifier: HP:0007875
Synonyms: Blindness present at birth; Congenital amaurosis
Parent terms: is a Blindness
